Organism: Macaca mulatta
Source: Gene Ontology annotations
Aspect: cellular component
Evidence codes: IBA biological aspect of ancestor; IEA electronic annotation

Genes annotated directly (1):
- MTO1 (mitochondrial tRNA translation optimization 1): part of, IEA; IBA

GO term: GTPBP3-MTO1 complex
A protein complex consisting of GTP binding protein 3 (GTPBP3) and mitochondrial tRNA translation optimization 1 (MTO1). The complex catalyzes the formation of 5-taurinomethyluridine at wobble position U34 of mitochondrial tRNAs.
Identifier: GO:7770010
Synonyms: 5-taurinomethyluridine-tRNA synthase
Parent terms: is a transferase complex
